Pancreas
Rattus norvegicus, miEAA, TransmiR Tissues precursor

microRNAs (81):
- rno-let-7b
- rno-let-7c-2
- rno-mir-103-1
- rno-mir-107
- rno-mir-1193
- rno-mir-1249
- rno-mir-125b-2
- rno-mir-1306
- rno-mir-132
- rno-mir-141
- rno-mir-146b
- rno-mir-153
- rno-mir-181c
- rno-mir-181d
- rno-mir-191a
- rno-mir-1949
- rno-mir-200c
- rno-mir-207
- rno-mir-208b
- rno-mir-210
- rno-mir-212
- rno-mir-22
- rno-mir-23a
- rno-mir-24-2
- rno-mir-27a
- rno-mir-2985
- rno-mir-300
- rno-mir-3075
- rno-mir-3084a-2
- rno-mir-3084a-4
- rno-mir-320
- rno-mir-326
- rno-mir-33
- rno-mir-339
- rno-mir-340-1
- rno-mir-340-2
- rno-mir-344g
- rno-mir-3541
- rno-mir-3542-2
- rno-mir-3549
- rno-mir-3558
- rno-mir-3562
- rno-mir-3566
- rno-mir-3569
- rno-mir-3574
- rno-mir-3575
- rno-mir-3579
- rno-mir-3594
- rno-mir-374
- rno-mir-375
- rno-mir-376a
- rno-mir-376b
- rno-mir-376c
- rno-mir-378a
- rno-mir-421
- rno-mir-425
- rno-mir-494
- rno-mir-495
- rno-mir-543
- rno-mir-582
- rno-mir-6215
- rno-mir-628
- rno-mir-6317-1
- rno-mir-6317-2
- rno-mir-632
- rno-mir-6321
- rno-mir-6326
- rno-mir-6332
- rno-mir-664-2
- rno-mir-666
- rno-mir-667
- rno-mir-678
- rno-mir-679
- rno-mir-709
- rno-mir-7578
- rno-mir-762
- rno-mir-7a-1
- rno-mir-7a-2
- rno-mir-874
- rno-mir-879
- rno-mir-92b
